Organism: Homo sapiens
Source: Gene Ontology annotations
Aspect: biological process
Evidence codes: IDA direct assay; IEA electronic annotation; IGI genetic interaction; IMP mutant phenotype; NAS non-traceable author statement; TAS traceable author statement

Genes annotated directly (8):
- ATOX1: involved in, TAS PMID:15670166
- ATP7A: involved in, IMP PMID:11092760
- ATP7B: involved in, IGI with UniProtKB:P38995 PMID:12572677; IDA PMID:26004889; IGI with UniProtKB:P38995 PMID:26004889; IMP PMID:9837819
- CUTC: involved in, NAS PMID:16182249
- SLC11A2 (solute carrier family 11 member 2): involved in, IDA PMID:12734107
- SLC30A1 (solute carrier family 30 member 1): involved in, IMP PMID:39111308; IEA
- SLC31A1 (solute carrier family 31 member 1): involved in, TAS PMID:9207117; IEA
- SLC31A2 (solute carrier family 31 member 2): involved in, IDA PMID:17617060; TAS PMID:9207117

Further genes annotated to more specific terms (5):
STEAP2, STEAP3, SLC46A3, SLC39A11, STEAP4

GO term: copper ion transport
The directed movement of copper (Cu) ions into, out of or within a cell, or between cells, by means of some agent such as a transporter or pore.
Identifier: GO:0006825
Parent terms: is a transition metal ion transport
Child terms with annotated genes: copper ion import (7); copper ion transmembrane transport (8)
